extracellular matrix constituent conferring elasticity
Homo sapiens, miEAA, miRPathDB GO Molecular function mature

microRNAs (2):
- hsa-miR-29a-3p
- hsa-miR-29b-3p
